intellectual disability-expressive aphasia-facial dysmorphism syndrome
Homo sapiens, GenCC gene-disease validity submissions

Identifier: MONDO:0018574

Genes (1):
- SETBP1 (SET binding protein 1): supportive (autosomal dominant, Orphanet) PMID:25217958
